Organism: Homo sapiens
Source: miEAA, miRTarBase mature

microRNAs (61):
- hsa-miR-3609
- hsa-miR-4701-3p
- hsa-miR-320b
- hsa-miR-106b-5p
- hsa-miR-636
- hsa-miR-586
- hsa-miR-302b-3p
- hsa-miR-181d-5p
- hsa-miR-6745
- hsa-miR-106a-5p
- hsa-miR-373-3p
- hsa-miR-4429
- hsa-miR-520b-3p
- hsa-miR-520d-3p
- hsa-miR-302c-3p
- hsa-miR-320d
- hsa-miR-520a-3p
- hsa-miR-5590-3p
- hsa-miR-593-3p
- hsa-miR-186-5p
- hsa-miR-548ah-5p
- hsa-miR-6818-3p
- hsa-miR-6741-5p
- hsa-miR-4483
- hsa-miR-520f-3p
- hsa-miR-519d-3p
- hsa-miR-17-5p
- hsa-miR-20b-5p
- hsa-miR-93-5p
- hsa-miR-1262
- hsa-miR-6766-5p
- hsa-miR-6736-5p
- hsa-miR-320c
- hsa-miR-520e-3p
- hsa-miR-5589-5p
- hsa-miR-20a-5p
- hsa-miR-320a-3p
- hsa-miR-363-5p
- hsa-miR-6756-5p
- hsa-miR-6895-3p
- hsa-miR-320e
- hsa-miR-423-5p
- hsa-miR-181b-5p
- hsa-miR-4796-3p
- hsa-miR-302e
- hsa-miR-181c-5p
- hsa-miR-181a-5p
- hsa-miR-302d-3p
- hsa-miR-526b-3p
- hsa-miR-651-5p
- hsa-miR-6776-5p
- hsa-miR-142-5p
- hsa-miR-372-3p
- hsa-miR-6769b-5p
- hsa-miR-1293
- hsa-miR-6769a-5p
- hsa-miR-16-5p
- hsa-miR-302a-3p
- hsa-miR-520c-3p
- hsa-miR-335-5p
- hsa-miR-595

microRNA set: ULK1
